Organism: Homo sapiens
Source: Harmonizome dataset HPO Gene-Disease Associations
Set type: phenotype
Association: gene-phenotype associations by mapping disease genes to disease phenotypes
Measurement: association by data aggregation

Genes (90):
B9D1, COL1A2, FTO, TCTN2, COL1A1, CSPP1, BUB1B, MKS1, CC2D2A, ARID1A, SETBP1, BUB3, BUB1, EBP, PTDSS1, GPC4, GDF6, H19, HRAS, NSD1, POMT1, AP1S2, RPGRIP1L, TMEM67, CEP290,
ZBTB20, EVC, FKTN, WASHC5, SMARCA4, POMT2, PSAT1, COL4A1, ZSWIM6, WDPCP, ABCC9, ANKH, B9D2, SEMA3E, POMGNT2, FLNA, PLG, DHCR7, RPGRIP1, LBR, DOK7, OFD1, CEP57, CCDC22, TMEM138,
TBC1D24, KRAS, TMEM237, PTH1R, CDKN1C, CHD7, KIF7, RAPSN, VSX1, HYLS1, KCNQ1OT1, SMARCB1, TMEM216, LARGE1, SMARCE1, ATP6V0A2, POMGNT1, B4GALT1, B3GALNT2, ABAT, SOX11, GLI3, NRAS, CRPPA, FGFR2,
ASXL1, B3GNT1, EVC2, POMK, FKRP, TGFB1, TMEM231, ARID1B, RXYLT1, NPHP3, FLVCR2, PIEZO2, GPC3, PHGDH, NOTCH2

Gene set: abnormality of the skull base
An abnormality of the base of the skull, which forms the floor of the cranial cavity and separates the brain from other facial structures. The skull base is made up of five bones: the ethmoid, sphenoid, occipital, paired frontal, and paired parietal bones, and is subdivided into 3 regions: the anterior, middle, and posterior cranial fossae. The petro-occipital fissure subdivides the middle cranial fossa into 1 central component and 2 lateral components. (Human Phenotype Ontology, HP_0002693)
Link: http://compbio.charite.de/hpoweb/showterm?id=HP:0002693
